FBXL7 Down-Regulates AURKA During Mitotic Entry And In Early Mitosis
Homo sapiens, Enrichr library Reactome Pathways 2024

Set type: genes taking part in a curated pathway
Resource: https://reactome.org/download-data

Genes (42):
ADRM1 AURKA CUL1 FBXL18 FBXL7 PSMA1 PSMA2 PSMA3 PSMA4 PSMA5 PSMA6 PSMA7 PSMB1 PSMB2 PSMB3 PSMB4 PSMB5 PSMB6 PSMB7 PSMC1 PSMC2 PSMC3 PSMC4 PSMC5 PSMC6
PSMD1 PSMD11 PSMD12 PSMD13 PSMD14 PSMD2 PSMD3 PSMD6 PSMD7 PSMD8 RBX1 RPS27A SEM1 SKP1 UBA52 UBB UBC
